Organism: Homo sapiens
Source: Harmonizome dataset HMDB Metabolites of Enzymes
Set type: metabolite
Association: protein-metabolite associations by manual literature curation
Measurement: association by literature curation

Genes (34):
APOC3 DGAT2 PLB1 APOA1 MOGAT1 CPT2 CPT1A CPT1B PNLIP LIPF CEL PNLIPRP1 APOE SLC27A1 DGAT1 MTTP LIPC MGLL APOA5 LIPE LIPG CES1 MOGAT2 APOB APOA4
CD36 CETP P4HB MOGAT3 LIPA PNPLA4 PNPLA3 PNLIPRP2 LPL

Set: TG(18:3(6Z,9Z,12Z)/20:2n6/22:5(7Z,10Z,13Z,16Z,19Z))
Link: http://www.hmdb.ca/metabolites/HMDB53094
